Organism: Homo sapiens
Source: Probes & Drugs

Targets (12):
- CHRM3 (cholinergic receptor muscarinic 3): antagonist; cellular pActivity 9.29; drug target
- CHRM5 (cholinergic receptor muscarinic 5): cellular pActivity 9.35
- GPM2: biochemical pActivity 9.33
- TSHR (thyroid stimulating hormone receptor): biochemical pActivity 6.1
- CHRM2 (cholinergic receptor muscarinic 2): antagonist; biochemical pActivity 8.92; cellular pActivity 9.36
- HIF1A (hypoxia inducible factor 1 subunit alpha): biochemical pActivity 5.0
- GPM4: biochemical pActivity 8.19
- CYP3A4 (cytochrome P450 family 3 subfamily A member 4): biochemical pActivity 4.7
- HSD17B10 (hydroxysteroid 17-beta dehydrogenase 10): biochemical pActivity 5.3
- GPM3: biochemical pActivity 9.21
- CHRM1 (cholinergic receptor muscarinic 1): antagonist; biochemical pActivity 7.9; cellular pActivity 9.18
- CHRM4 (cholinergic receptor muscarinic 4): biochemical pActivity 8.19; cellular pActivity 9.5

Compound: Methscopolamine
